Structure: isthmus
Species: Caenorhabditis elegans
Database: WormBase anatomy annotations
Description: a section of pharynx of which muscles contract with a peristaltic motion.
Identifier: WBbt:0003734
Parent terms: is a pharyngeal segment

Genes expressed here (21):
- akt-1 (Serine/threonine-protein kinase akt-1): WBPaper00003173
- akt-2 (Serine/threonine-protein kinase akt-2): WBPaper00003173
- asna-1 (ATPase asna-1): WBPaper00002318
- C30G4.4 (TSC22 domain family protein 1;TSC22 domain family protein 1-like;TSC22 domain family protein 3): WBPaper00041419
- csq-1 (Calsequestrin): WBPaper00004468
- ent-1 (Equilibrative nucleoside transporter 3): WBPaper00024337
- ent-2 (Equilibrative nucleoside transporter 3): WBPaper00024337
- flr-4 (Serine/threonine-protein kinase flr-4): WBPaper00025117
- gon-14 (HAT C-terminal dimerization domain-containing protein): WBPaper00024213
- grd-13 (GRounDhog (hedgehog-like family)): WBPaper00028754
- itr-1 (Inositol 1,4,5-trisphosphate receptor itr-1): WBPaper00003819; WBPaper00004568
- lin-2 (Protein lin-2): WBPaper00060988
- ltd-1 (Lim and transglutaminase domain protein ltd-1): WBPaper00005491; WBPaper00038444
- mkk-4 (MAP kinase kinase mkk-4): WBPaper00005033
- mps-4 (MinK-related peptide, potassium channel accessory subunit protein 4): WBPaper00029366
- ncx-2 (Calx-beta domain-containing protein;Sodium/calcium exchanger membrane region domain-containing protein): WBPaper00043925
- ncx-8 (Sodium/calcium exchanger membrane region domain-containing protein): WBPaper00043925
- pezo-1 (Piezo-type mechanosensitive ion channel component 1): WBPaper00062438
- phaf-1 (PHAF1 protein T01G9.2): WBPaper00066888
- srr-2 (Gustatory receptor): WBPaper00053510
- tps-1 (Alpha,alpha-trehalose-phosphate synthase): WBPaper00048468
